Relations of Homo sapiens FOXI2 in MSigDB transcription factor motif sets, through Pathway Commons

FOXI2 has its expression controlled by MAZ; NF1; SP1.